Organism: Homo sapiens
Source: GenCC gene-disease validity submissions

Genes (1):
- AIPL1 (AIP like 1 HSP90 co-chaperone): strong (autosomal recessive, Labcorp Genetics (formerly Invitae)) PMID:10873396 PMID:15347646; definitive (autosomal recessive, G2P) PMID:10615133 PMID:10873396

Disease: Leber congenital amaurosis 4
Identifier: MONDO:0011458
